# int5R embryonic

Organism: Caenorhabditis elegans
Source: Alliance of Genome Resources curated wild-type expression

Intestinal cell of the fifth intestinal ring, right side.

Genes expressed here (7):
- nhr-79 (Nuclear hormone receptor family member nhr-79;Nuclear receptor domain-containing protein): (Nematoda Life Stage, in situ reporter) PMID:11997343
- cln-3.1 (Battenin): (Nematoda Life Stage, in situ reporter) PMID:16435200
- cpr-1 (Gut-specific cysteine proteinase): (Nematoda Life Stage, in situ reporter) PMID:9761670
- rpl-5 (Large ribosomal subunit protein uL18): (Nematoda Life Stage, in situ reporter) PMID:11997343
- F53H8.3 (Major facilitator superfamily (MFS) profile domain-containing protein): (Nematoda Life Stage, in situ reporter) PMID:11997343
- srh-2 (G protein-coupled receptor;Serpentine Receptor, class H): (Nematoda Life Stage, immunohistochemistry) PMID:7781887
- elt-2 (Transcription factor elt-2): (Nematoda Life Stage, in situ reporter) PMID:9659934; (Nematoda Life Stage, immunohistochemistry) PMID:9659934

Identifier: WBbt:0004352
Parent terms: is a intestinal cell
